SB-258741
Homo sapiens, Probes & Drugs

Targets (6):
- DRD2 (dopamine receptor D2): cellular pActivity 5.8
- DRD3 (dopamine receptor D3): cellular pActivity 5.9
- HTR1A (5-hydroxytryptamine receptor 1A): biochemical pActivity 6.0; cellular pActivity 6.0
- HTR1B (5-hydroxytryptamine receptor 1B): cellular pActivity 5.8
- HTR1D (5-hydroxytryptamine receptor 1D): cellular pActivity 5.5
- HTR7 (5-hydroxytryptamine receptor 7): biochemical pActivity 8.5; cellular pActivity 8.5
